Organism: Homo sapiens
Source: Enrichr library PFOCR Pathways 2023
Set type: genes read from a pathway figure of a published paper
Resource: https://pfocr.wikipathways.org/

Genes (14):
CYP3A44, CYP3A41A, CYP3A11, GSTM5, CYP1A1, APP, EPHX1, CYP3A16, CYP3A5, CYP2B6, GSTM1, CYP3A41B, MED1, CYP2B10

Gene set: PMC7904562 F5
Study: PMC7904562
